# 3-oxoacyl-[acyl-carrier-protein] synthase activity

Organism: Xenopus tropicalis
Source: Gene Ontology annotations
Aspect: molecular function
Evidence codes: IBA biological aspect of ancestor; IEA electronic annotation

Catalysis of the reaction: acyl-[acyl-carrier protein] + malonyl-[acyl-carrier protein] = 3-oxoacyl-[acyl-carrier protein] + CO2 + [acyl-carrier protein].

Genes annotated directly (2):
- fasn (fatty acid synthase): enables, IEA
- oxsm (3-oxoacyl-ACP synthase, mitochondrial): enables, IEA; IBA

Identifier: GO:0004315
Synonyms: 3-oxoacyl-[acyl-carrier protein] synthase activity; 3-oxoacyl-ACP synthase activity; ketoacyl-ACP synthase activity
Parent terms: is a acyltransferase activity, transferring groups other than amino-acyl groups
